Organism: Homo sapiens
Source: miEAA, miRPathDB GO Biological process mature

microRNAs (19):
hsa-miR-1-3p, hsa-miR-148a-3p, hsa-miR-152-3p, hsa-miR-17-5p, hsa-miR-182-5p, hsa-miR-20a-5p, hsa-miR-218-5p, hsa-miR-223-3p, hsa-miR-27a-3p, hsa-miR-320c, hsa-miR-34a-5p, hsa-miR-4447, hsa-miR-4472, hsa-miR-484, hsa-miR-574-3p, hsa-miR-652-3p, hsa-miR-6782-3p, hsa-miR-9-5p, hsa-miR-92a-3p

microRNA set: megakaryocyte differentiation
